Phenotype: RNA accumulation: increased (vanillin)
Species: Saccharomyces cerevisiae S288C
Database: Saccharomyces Genome Database phenotype annotations
Parent terms: is a RNA accumulation: increased

Genes whose perturbation gives this phenotype (2):
- SAP1 (putative AAA family ATPase SAP1): null, classical genetics, increased levels of MSN2 mRNA compared to wt under vanillin stress PMID:40624440; null, classical genetics, increased levels of MSN4 mRNA compared to wt under vanillin stress PMID:40624440; null, classical genetics, increased transcript levels of stress-mediated genes CTT1, HSP12 and DDR2 compared to wt under vanil PMID:40624440
- YRR1 (Yrr1p): unspecified, classical genetics, YOR1 mRNA is upregulated 1.8-fold relative to wt in the presence of vanillin stress PMID:36899374; unspecified, classical genetics, YOR1 mRNA is upregulated 2.3-fold relative to wt in the presence of vanillin stress PMID:36899374; unspecified, classical genetics, ADH7 mRNA is upregulated 3.0-fold relative to wt under vanillin stress PMID:36899374; 3 more
